Organism: Homo sapiens
Source: ChEA3 tissue library, colon
Content: genes co-expressed with the factor in samples of this tissue

Co-expressed genes (300):
GDAP2 NPAT CTDSPL2 ESCO1 DPH6 GIGYF2 XYLB ACTR3C EYA3 ATAD2B PHIP METTL25 ATXN7L1 ZNF460 ARHGAP12 RELCH CENPC TNRC6B ARID2 SWT1 PRR14L ZNF800 RNF169 ZDHHC21 SENP7
UBR3 FANCC CRBN GNL3L DENND4C ZNF292 ZNF451 USP45 KRT18P31 PDCL PLA2G12A TAF1B SRFBP1 R3HCC1L DHX29 ZNF678 CRNKL1 ZNF708 ASTE1 WDR20 TSLIG2 COG6 KMT2C ANKRD36B SSBP2
ZNF254 CDKAL1 ALMS1 ZNF69 NOTCH2NLA TCP11L1 DENND1B ZNF417 EXPH5 TEX2 ELF2 DOP1A SCAPER ZNF799 BLTP1 BAZ2B CSTF1 OTUD6B USP53 PIK3R4 GAPDHP2 DIAPH2 FBXL17 CLEC16A APC
TMA16 AFG2A PTPN4 KRT8P46 TASP1 LEMD3 ANKRD17 MCM9 GFOD1 ZNF484 ERV3-1 TEFM ELP3 CH17-270A2.2 POU2F1 RMDN2 SLC30A7 MYO9A HSPA14 WDR48 DHRS7B RP11-449H3.3 TRPM7 TRNT1 RO60
ZNF407 FRG1HP PRR34 ATRX SCFD1 CARMIL1 ANKAR RBM45 ZNF91 ACOX3 GTF2H1 RP11-274B21.1 SENP8 HEATR3 CHD9 ST7L GCFC2 RAB19 AKAP9 WDFY1 FOCAD PHF3 LIG3 SENP5 CCSER1
ACBD3 PMS2P7 RWDD3 SHLD3 IQGAP1 RP11-1021N1.1 DTX2P1 ERCC6L2 SLX4IP CHD6 SUGT1 BDP1 TET2 RABL3 CNGA1 PATJ AC096664.1 TADA2A NBEAL1 MRPS18C FBXO21 AGK ATG5 BIRC6 ZXDA
NHLRC2 ZNF148 RALGAPA1 CCDC18 NXPE2 SNX13 AIG1 INO80D KLHL27 KIAA1586 BOLA2B SHPK CARF ANKRD26 ZNF836 TPM3P1 ZNF782 PCM1 ZFYVE16 ZNF654 DMXL1 RPL23AP82 RIC8B FAM135A SDHAP1
MRPS6 NR1D2 RP11-393I2.2 ZNF737 MARCHF1 ZNF644 AP5M1 STAM TVP23C ING2 PRRT3 PDS5B CHMP2B ERI2 NCOR1 TBCK GAPDHP63 SDHAP3 CCDC191 ASH1L ZNF100 LRIG3 PAQR3 CD58 MAML2
SUSD1 CYP4F11 CSNK1G3 MGA ZNF596 TIMM10B CTA-351J1.1 SIK3 FSTL4 MAIP1 EMSY B3GNT2 EFL1 EPDR1 HELZ RP11-33B1.1 KLHL32 ABRAXAS2 PPWD1 GAPVD1 TRAF6 NOG DPP8 NUBPL RC3H1
ZDHHC13 RP5-878I13.1 ZDHHC20 VPS13B RP11-631M6.3 SNAP23P1 TPT1P2 GOPC RAD54B C2orf69 TVP23B GAPDHP40 GOLGA2P10 CLVS1 GPATCH2 KRT8P44 TZMP1 RP11-80H18.3 ZBED6 ZFR NAALADL2 MRS2 SMUG1 HMBOX1 ZNF462
ZNF43 MED31 CNOT4 RP11-203L2.3 RBM15 IL32 BROX KRT8P34 RPS15AP6 RAD52 STX17 ERICH1 DPP3 METTL15 FGD4 TTC23 TMEM126A ATP6V1G1 ZNF721 RPL14P1 NEK1 EEF1A1P24 RMDN1 LRBA RP11-111K18.1
THAP5 ZNF141 SMG1P4 KBTBD3 TTC21B WDR7 AREL1 RP11-599B13.6 HACE1 TANGO2 CLYBL MED30 ATP7A VPS13C COMMD3-BMI1 AHI1 INVS CEP350 GOLGB1 KIF5B SYNE2 RP11-51O6.1 MYO5C PIGBOS1 SUCLA2

Transcription factor: ZNF81 (zinc finger protein 81)
